cleavage furrow leading edge
Candida parapsilosis CDC317, Gene Ontology annotations

The 'trough' of the cleavage furrow. This is the part of the cleavage furrow closest to the contractile ring.

Identifier: GO:0090689
Parent terms: is a cellular anatomical structure; part of cleavage furrow
Aspect: cellular component
Evidence codes: IEA electronic annotation

Genes annotated directly (1):
- YPT31 (Rab family GTPase): located in, IEA
